Organism: Mus musculus
Source: miEAA, NPInter mature

microRNAs (3):
- mmu-miR-139-3p
- mmu-miR-665-3p
- mmu-miR-764-3p

microRNA set: Znfx1
